Organism: Candida tropicalis MYA-3404
Source: Gene Ontology annotations
Aspect: biological process
Evidence codes: IEA electronic annotation

Genes annotated directly (1):
- PHO84 (phosphate transporter): acts upstream of or within, IEA

GO term: TORC1 signaling
A series of intracellular molecular signals mediated by TORC1; TOR (target of rapamycin) in complex with at least Raptor (regulatory-associated protein of TOR), or orthologs of, and other signaling components.
Identifier: GO:0038202
Synonyms: TORC1 signal transduction
Parent terms: is a TOR signaling
